Gene set: TG(20:3n6/20:3(5Z,8Z,11Z)/18:3(9Z,12Z,15Z))
Species: Homo sapiens
Database: Harmonizome dataset HMDB Metabolites of Enzymes
Link: http://www.hmdb.ca/metabolites/HMDB53802
Set type: metabolite
Association: protein-metabolite associations by manual literature curation
Measurement: association by literature curation

Genes (34):
- SLC27A1 (solute carrier family 27 member 1)
- PLB1 (phospholipase B1)
- PNLIP (pancreatic lipase)
- CPT2 (carnitine palmitoyltransferase 2)
- DGAT2 (diacylglycerol O-acyltransferase 2)
- MTTP (microsomal triglyceride transfer protein)
- LIPE (lipase E, hormone sensitive type)
- MOGAT1 (monoacylglycerol O-acyltransferase 1)
- LIPA (lipase A, lysosomal acid type)
- P4HB (prolyl 4-hydroxylase subunit beta)
- PNPLA3 (patatin like domain 3, 1-acylglycerol-3-phosphate O-acyltransferase)
- DGAT1 (diacylglycerol O-acyltransferase 1)
- MOGAT2 (monoacylglycerol O-acyltransferase 2)
- CETP (cholesteryl ester transfer protein)
- CES1 (carboxylesterase 1)
- LIPF (lipase F, gastric type)
- PNPLA4 (patatin like domain 4, phospholipase and triacylglycerol lipase)
- APOB (apolipoprotein B)
- CEL (carboxyl ester lipase)
- CPT1B (carnitine palmitoyltransferase 1B)
- APOA1 (apolipoprotein A1)
- APOE (apolipoprotein E)
- MGLL (monoglyceride lipase)
- LIPC (lipase C, hepatic type)
- PNLIPRP1 (pancreatic lipase related protein 1)
- APOA4 (apolipoprotein A4)
- APOC3 (apolipoprotein C3)
- CD36 (CD36 molecule (CD36 blood group))
- PNLIPRP2 (pancreatic lipase related protein 2 (gene/pseudogene))
- LIPG (lipase G, endothelial type)
- CPT1A (carnitine palmitoyltransferase 1A)
- APOA5 (apolipoprotein A5)
- MOGAT3 (monoacylglycerol O-acyltransferase 3)
- LPL (lipoprotein lipase)
